Gene set: 16707422-tableS3c
Species: Homo sapiens
Database: Harmonizome dataset GeneSigDB Published Gene Signatures
Study: PMID:16707422
Link: http://genesigdb.org/genesigdb/signaturedetail.jsp?signatureId=16707422-tableS3c
Set type: PubMedID
Association: gene-PubMedID associations by PubMedID of publication reporting gene signature
Measurement: association by data aggregation

Genes (10):
C19orf48P, POLR1F, KNSTRN, NOL8, USP47, KIF22, SIM2, ISG15, DHFR, AMACR
